# 5-phosphoribose 1-diphosphate biosynthetic process

Organism: Canis lupus familiaris
Source: Gene Ontology annotations
Aspect: biological process
Evidence codes: IBA biological aspect of ancestor; IEA electronic annotation

The chemical reactions and pathways resulting in the formation of 5-phosphoribose 1-diphosphate, also known as 5-phosphoribosyl-1-pyrophosphate.

Genes annotated directly (1):
- PRPSAP2 (phosphoribosyl pyrophosphate synthetase associated protein 2): involved in, IEA

Genes annotated directly: involved in, IBA; IEA (5):
A0A8I3NS85, PRPS1, PRPS1L1, PRPS2, PRPSAP1

Identifier: GO:0006015
Synonyms: 5-phosphoribose 1-diphosphate anabolism; 5-phosphoribose 1-diphosphate biosynthesis; 5-phosphoribose 1-diphosphate formation; 5-phosphoribose 1-diphosphate synthesis; 5-phosphoribosyl-1-pyrophosphate biosynthesis; 5-phosphoribosyl-1-pyrophosphate biosynthetic process
Parent terms: is a ribose phosphate biosynthetic process; is a 5-phosphoribose 1-diphosphate metabolic process
